# Inh L1-5 Vip Smoc1 (id:294)

Organism: Homo sapiens
Source: Enrichr library HuBMAP ASCT plus B augmented w RNAseq Coexpression
Set type: marker genes of a cell type
Resource: https://hubmapconsortium.github.io/ccf-asct-reporter/

Genes (102):
- ABCA8 (ATP binding cassette subfamily A member 8)
- ADGRF5 (adhesion G protein-coupled receptor F5)
- ADGRL4 (adhesion G protein-coupled receptor L4)
- AGT (angiotensinogen)
- ANGPT1 (angiopoietin 1)
- ANGPTL2 (angiopoietin like 2)
- APLNR (apelin receptor)
- AQP1 (aquaporin 1 (Colton blood group))
- ATP1A2 (ATPase Na+/K+ transporting subunit alpha 2)
- BGN (biglycan)
- BMPER (BMP binding endothelial regulator)
- C1QTNF5 (C1q and TNF related 5)
- CACNA2D1 (calcium voltage-gated channel auxiliary subunit alpha2delta 1)
- CADM3 (cell adhesion molecule 3)
- CALD1 (caldesmon 1)
- CDH11 (cadherin 11)
- CDH5 (cadherin 5)
- CDO1 (cysteine dioxygenase type 1)
- CLEC14A (C-type lectin domain containing 14A)
- CLU (clusterin)
- CNRIP1 (cannabinoid receptor interacting protein 1)
- COL4A1 (collagen type IV alpha 1 chain)
- COL4A2 (collagen type IV alpha 2 chain)
- CRYAB (crystallin alpha B)
- DAAM2 (dishevelled associated activator of morphogenesis 2)
- DCN (decorin)
- DDR2 (discoidin domain receptor tyrosine kinase 2)
- DIXDC1 (DIX domain containing 1)
- DKK3 (dickkopf Wnt signaling pathway inhibitor 3)
- DLC1 (DLC1 Rho GTPase activating protein)
- EDIL3 (EGF like and discoidin domains 3)
- EDNRB (endothelin receptor type B)
- EFEMP1 (EGF-like fibulin extracellular matrix protein 1)
- FAM107A (family with sequence similarity 107 member A)
- FAM13C (family with sequence similarity 13 member C)
- FAT4 (FAT atypical cadherin 4)
- FBN1 (fibrillin 1)
- FBXL7 (F-box and leucine rich repeat protein 7)
- FGF14 (fibroblast growth factor 14)
- FHL1 (four and a half LIM domains 1)
- FIBIN (fin bud initiation factor homolog)
- FRZB (frizzled related protein)
- FSTL1 (follistatin like 1)
- GALNT15 (polypeptide N-acetylgalactosaminyltransferase 15)
- GJA1 (gap junction protein alpha 1)
- GLRB (glycine receptor beta)
- GUCY1A2 (guanylate cyclase 1 soluble subunit alpha 2)
- HSPB6 (heat shock protein family B (small) member 6)
- HTRA1 (HtrA serine peptidase 1)
- IGFBP5 (insulin like growth factor binding protein 5)
- ISLR (immunoglobulin superfamily containing leucine rich repeat)
- KCNJ8 (potassium inwardly rectifying channel subfamily J member 8)
- KCNT2 (potassium sodium-activated channel subfamily T member 2)
- LAMA4 (laminin subunit alpha 4)
- LDB2 (LIM domain binding 2)
- LIFR (LIF receptor subunit alpha)
- LIMCH1 (LIM and calponin homology domains 1)
- LMOD1 (leiomodin 1)
- LRCH2 (leucine rich repeats and calponin homology domain containing 2)
- MAP1B (microtubule associated protein 1B)
- MPDZ (multiple PDZ domain crumbs cell polarity complex component)
- MSRB3 (methionine sulfoxide reductase B3)
- NTM (neurotrimin)
- PCDH17 (protocadherin 17)
- PCSK1 (proprotein convertase subtilisin/kexin type 1)
- PDE1A (phosphodiesterase 1A)
- PDE1C (phosphodiesterase 1C)
- PDE3A (phosphodiesterase 3A)
- PDGFRA (platelet derived growth factor receptor alpha)
- PLPP3 (phospholipid phosphatase 3)
- PLPPR4 (phospholipid phosphatase related 4)
- PLSCR4 (phospholipid scramblase 4)
- PPARGC1A (PPARG coactivator 1 alpha)
- PPP1R3C (protein phosphatase 1 regulatory subunit 3C)
- PRKG1 (protein kinase cGMP-dependent 1)
- PTN (pleiotrophin)
- PTPRD (protein tyrosine phosphatase receptor type D)
- RAPGEF4 (Rap guanine nucleotide exchange factor 4)
- RGS5 (regulator of G protein signaling 5)
- RHOBTB1 (Rho related BTB domain containing 1)
- RSPO3 (R-spondin 3)
- RUNX1T1 (RUNX1 partner transcriptional co-repressor 1)
- SCHIP1 (schwannomin interacting protein 1)
- SEMA6D (semaphorin 6D)
- SGIP1 (SH3GL interacting endocytic adaptor 1)
- SLC6A1 (solute carrier family 6 member 1)
- SLCO1C1 (solute carrier organic anion transporter family member 1C1)
- SMOC1 (SPARC related modular calcium binding 1)
- SNAP25 (synaptosome associated protein 25)
- SORBS1 (sorbin and SH3 domain containing 1)
- SORBS2 (sorbin and SH3 domain containing 2)
- SPARC (secreted protein acidic and cysteine rich)
- SPARCL1 (SPARC like 1)
- SVEP1 (sushi, von Willebrand factor type A, EGF and pentraxin domain containing 1)
- TCEAL7 (transcription elongation factor A like 7)
- TEK (TEK receptor tyrosine kinase)
- THY1 (Thy-1 cell surface antigen)
- TIMP3 (TIMP metallopeptidase inhibitor 3)
- TMEM100 (transmembrane protein 100)
- TMEM47 (transmembrane protein 47)
- VIP (vasoactive intestinal peptide)
- ZNF521 (zinc finger protein 521)
